Transmembrane activator and CAML interactor (TNFRSF13B)
Therapeutic Target Database, clinical trial target

Gene: TNFRSF13B
Synonyms: Tumor necrosis factor receptor superfamily member 13B; TACI; CD267
Function: Mediates calcineurin-dependent activation of NF-AT, as well as activation of NF-kappa-B and AP-1. Involved in the stimulation of B- and T-cell function and the regulation of humoral immunity. Receptor for TNFSF13/APRIL and TNFSF13B/TALL1/BAFF/BLYS that binds both ligands with similar high affinity.

Drugs by highest clinical status
Phase 1/2: AUTO2 (car-t-cell-therapy(dual specific))
